Organism: Mus musculus
Source: miEAA, NPInter mature

microRNAs (3):
- mmu-miR-331-3p
- mmu-miR-1251-5p
- mmu-miR-346-5p

microRNA set: NONMMUG018006
